Gene list: Vaginitis
Species: Homo sapiens
Database: Harmonizome dataset DISEASES Text-mining Gene-Disease Association Evidence Scores 2025
Set type: disease
Association: gene-disease associations from automated text-mining of biomedical literature
Measurement: association by text-mining

Genes (287):
SLPI, IL1B, CXCL8, IL6, CD4, TNF, LTF, IL10, CCR5, DEFB4A, IL1A, IFNG, TLR2, CCL4, IL17A, CCL5, TLR4, HSPD1, CXCL10, CCL20, FN1, CAMP, CCL3, DEFB103A, IL4,
ITIH4, IL2, CLEC7A, CD8A, DEFB1, PI3, CCL2, DEFB4B, CSF2, MMP8, CRP, ALB, CST4, IL22, CD209, LAP3, CST2, IL5, TLR1, MBL2, AMH, PEPD, OXT, ESR1, CCL11,
CSF3, IL18, DEFA5, IL13, TLR9, TGFB1, GFM1, RABAC1, TLR3, INS, ERVW-1, ECE1, DEFA1B, CD69, CXCL9, IGFBP1, TLR6, NFKB1, TLR7, MYD88, VPS11, IL1RN, CST5, IL15, GC,
LTA, ERVFRD-1, TLR5, AMY2B, CYP27B1, BCKDHA, ERV3-1, FOXP3, CYP51A1, AMY1B, CD207, CXCR4, CDH1, GM2A, IL7, GP5, MMP9, IL9, CLEC6A, AMY2A, GNRH1, CD38, SHBG, FUT2, CCR6,
UPK2, IFNB1, CD59, IFNA2, ITGAE, NLRP3, DEFB104B, PRL, CCRL2, CRH, IFNA1, CXCL1, PXDNL, PXDN, DEFB104A, KLK3, SLC5A2, PGR, CARD9, IL1R1, ESR2, GAPDH, IL17F, MPO, CASP1,
IDO1, CD1C, PTPRC, NOD2, PTGS2, CLEC4E, ITGAX, PLB1, ICAM1, FCGR3B, FCGR3A, CD83, FFAR2, CD101, C3, FOS, CD1E, CD1D, CD1B, UNK, HTN3, ELANE, CD1A, S100A7, RNASE7,
CAGE1, MIF, EGF, OCLN, ACE, TP53, PIGR, ICAM3, SPTB, GPT, CD40LG, HSPA4, MUC5B, LDHAL6A, TJP1, GLB1, LCN2, NOD1, CD86, BMX, ACTB, IL16, LY96, CD2, FFAR3,
BSG, CST6, LDHAL6B, JUN, IL36G, CX3CL1, ATP4A, SDC1, DMBT1, ATP12A, TBL1X, IL17RA, AHR, CST9, MUC1, GUSB, CXCR3, MYCBP2, DEFB105A, CYP24A1, POMC, AKT1, CTSG, CENPV, STAT3,
NECTIN1, CXCL2, CSTB, CCR7, IDO2, NCAM1, TLR8, GCG, CD19, MAGEH1, NELFCD, CCL7, S100A8, CASP3, IL3, CTRB2, MMP1, LMLN, CTRB1, MGAM, MUC7, FCGRT, IL33, CSTA, CYP19A1,
LEP, PYY, CBX8, CCL22, MUC6, TXK, MUC5AC, DERA, TLR10, STAT1, LPO, GPSM3, REG3G, APOBEC3G, PMP2, HP, FBXO3, AFP, MUC4, CXCL11, SYK, PIK3CG, BCL2, CLEC11A, SERPINB3,
PIK3CD, TIRAP, NGF, PIK3CB, PIK3CA, GP6, ADCY10, TFRC, GYPC, IGF1, PTH, LDHC, CD80, SOD1, TM2D2, SI, IRF3, TSPY4, KLRB1, SIGLEC15, CCR2, CD40, NEU1, HAMP, MUC2,
NFKBIA, ACKR2, SKAP2, ORM2, PRPF40A, GALM, IMMT, FLT3LG, NLRC4, IFNE, CST8, MTOR
